GO term: positive regulation of cobalamin catabolic process
Species: Rattus norvegicus
Database: Gene Ontology annotations
Description: Any process that activates or increases the frequency, rate or extent of a cobalamin (vitamin B12) catabolic process.
Identifier: GO:0106121
Parent terms: is a positive regulation of metabolic process; is a regulation of cobalamin catabolic process
Regulates: positively regulates cobalamin metabolic process
Aspect: biological process
Evidence codes: ISO sequence orthology; ISS sequence or structural similarity

Genes annotated directly (1):
- Clybl (citramalyl-CoA lyase): involved in, ISS; ISO
